microRNA set: NONHSAG050903
Species: Homo sapiens
Database: miEAA, NPInter precursor

microRNAs (1):
hsa-mir-206
